Phenotype: decreased cellular pentose phosphate level
Species: Schizosaccharomyces pombe
Database: PomBase single-locus phenotype annotations
Description: A cell phenotype observed in the vegetative growth phase of the life cycle in which the amount of one or more pentose phosphates measured in a cell is lower than normal.
Identifier: FYPO:0006705
Synonyms: decreased cellular pentose phosphate level during vegetative growth; decreased cellular pentose-phosphate level; reduced cellular pentose phosphate level
Parent terms: is a decreased level of substance in cell during vegetative growth
Child terms with annotated genes: cAMP absent from cell (1)

Genes whose perturbation gives this phenotype (1):
- sam1 (S-adenosylmethionine synthetase): sam1-1 (amino_acid_mutation, Not assayed or wild type, Substance quantification) PMID:30240645; sam1-3 (amino_acid_mutation, Not assayed or wild type, Substance quantification) PMID:30240645

Further genes annotated to more specific terms (1):
cyr1
